Organism: Homo sapiens
Source: Harmonizome dataset Allen Brain Atlas Adult Human Brain Tissue Gene Expression Profiles (part 1 of 2)
Set type: tissue
Association: gene-tissue associations by differential expression of gene across tissues
Measurement: gene expression by microarray

High expression (2313):
PCDHGA4 SLAMF1 STAC3 GPX2 TIMM21 VEGFD ADAMDEC1 ICMT H3-4 CPLX4 CCNQP1 CLEC4M TSNARE1 B4GALT4 RNFT1 SLIRP-OT1 RAG1 LACTBL1 TIMM9 LOC100286946 KRT10 CTBP2P5 XIRP1 COQ10B CENPC
RIPK3 CTDSP1 SRFBP1 HERC3 ZNG1A C1QTNF3 CWC22 H3C6 ESM1 ZC2HC1A TNF NDUFAF4 CROCCP3 ZNF496 MRRF HNRNPA1P60 NAXD RPL26 TTBK1 BEND3P3 ZNF728 SAV1 NACA4P CHMP5 MYL4
PIP5KL1 DCAF8L2 RNF183 LRRC37A16P RXFP4 IL17RE CLCNKA DRICH1 PLK4 H3C11 C18ORF21 LINC01003 LOC440180 BLOC1S4 RNF166 DUSP10 ZNF726 ZNF273 TMEM129 ZNG1E TRIM32 KIAA1143 ZNF595 LOC646127 PSMD6
PCDHA9 TTK TRIM67 AGAP11 DUS1L ZNF493 LIF CCT4 POLR2J4 STK17A SMCHD1 TAF7 CAPN14 ILDR1 WHAMM THAP5 NDUFB4 SIGMAR1 HDDC2 DFFB ITPRIP CKS2 KRT34 PRIM1 SPINT3
TFAMP1 ZNF738 ZNF638 LGR4 RSL24D1 HAUS1 PDCD4 ANGPTL7 FHIP1A GTF2A1 ZNF625 GPR180 SMARCB1 SCLT1 RSRC2 LOC493754 BCL2A1 HPX ZNF813 SERTAD3 SMPDL3A ZNF730 RPL17P50 CTAGE1 FASTKD1
PCMTD1 C17orf58 ZNF223 PCNA RPF2 NACA2 ALG10 CGGBP1 SMPDL3B ZNF121 SNRPG SLC9A3-OT1 HOXD9 LOC728637 BANK1 RSL24D1P11 ZNF283 ZNF56P LOC284825 UQCRC2 TCAIM CAND1 RPL21P44 SNHG10 CGRRF1
ZNF962P TRIM4 TIMP4 MCCC1 LOC644006 OSGEPL1 GOLGA6C SLC27A2 RP9 STK17B COX20 MRAP2 RFESD SESN1 JAML ZNF132 LRRC37A3 ITGB2 ZNF141 ZNF880 LOC100129104 NHLRC2 TERF1 MGC70870 MPLKIP
HNRNPA1P12 MIRLET7BHG TEX30 ZNF117 LOC643387 ALDH1A2 FUT9 EIF3E ESYT3 ZNF550 BTN2A1 KRIT1 PDE6D LOC341378 ZNG1F RAB3IP SDHB PPP1CC NEUROG2 CRY1 KLHL31 TMEM192 ZNF99 H4C14 TRANK1
CTAGE10P CYB5A PDLIM3 RBIS CCNB1IP1 LPAR2 FKBP3 RPL24 GABARAPL2 PABPC3 SUCLG1 ATG10 KIAA1586 INTS4P1 AREL1 GRIN3B RHO MORF4 SUMO1P1 ERCC4 NEMF MAIP1 SMIM13 ATL2 NSA2
CFDP1 CSDC2 ZNF714 ZNF582 PRKRA KRABD1 HOXC4 C3orf38 ZKSCAN7 UPP1 LOC100130700 LOC730110 ZNF709 LOC649294 ZNF812P SRSF4 ZNF431 SLC30A6 ZNF83 NPM1P39 MPZL3 INE1 SELENOS LCMT2 ENO3
HNRNPKP3 SMIM20 ZBED5 ZNF85 YEATS4 ZNF665 CCDC110 PIGH BAGE3 RPS10P7 HBS1L H4C2 ZNF737 ZNF525 ZNF626 ZNF160 PDCD2 ZIC2 ZNF680 GDPD1 H3C12 KIF25 PSMA3-AS1 GRIA4 HCG4
ZNF274 ATP5MG APBA3 FNDC11 ZNF529 WNT16 PHC1 ATP8B4 CA8 ZNF479 ZNF319 ZNF43 ZNF320 ZNF420 MAGOHB BUB1B ALG10B HSD11B1 VIT NDUFAF5 PRCP GRK5 MTRES1 RPL22L1 ZNF124
SGCZ SMG1P2 ZNF137P FUNDC2 RAB28 TPRKB MYNN UTP18 BRD7P3 PIKFYVE KRTAP10-7 SPAG5 FBXO22 MRPL30 BLM NRK LOC729839 MARCHF8 SLAMF8 C16orf89 LOC220729 ABHD13 GIN1 TMCO1 DNAJC9
ZNF675 ZNF733P ZNF583 HPF1 LOC100286895 ZNF549 DNAJC3-DT EED UBE2G2 SLC9D1 FAM53C PSMA1 CCDC148 SNRPC FAM133B CBS AIFM1 MIX23 RAB33B MITD1 PLG ZNF530 TMEM120B PHIP VPS29
KLHL24 CPN2 AASDH RRP15 WASF3 ZNF681 ZNF66 LOC100131471 RBMXL1 CD2AP CBX7 DTWD2 NCOR1P1 EIF4H APMAP DENND5B ZAR1L RSKR RPL7 AGBL3 ANAPC7 IER3IP1 RBM7 MAPDA RPL9
ABHD18 ZNF519 OR5B17 SLC25A5 SPATA9 RAB40A MFF ADPRM MYRFL GABRA1 SPAG1 RIC3 RAB43 PSMA2 ZNF430 ZBTB49 SLC25A17 ZNF596 PHF6 RNF138 ANAPC16 LGALS12 COQ3 TRIM9 LIN7A
BCCIP LSM6 WFDC1 ANAPC10 ZBTB38 GEMIN8P4 RPL12 RPL34 MLH1 RPL23AP32 ALX3 ZNF486 CDC26 PRIMPOL CEP152 RCHY1 MRPL39 MARK3 XIST HAUS4 RAPGEF6 LOC100506282 KLF15 RPL5 GALNT13
MNMIP1 PIN4 PRP4K NMRK1 AGL ADGRF3 USP54 RAB5B BPNT1 PAXIP1-DT LINC03124 NAP1L6P METTL21C ACP1 IDI1 CSNK1A1L EIF1B TATDN1 TMEM218 GCNT2 SMNDC1 IL15 LGALS13 LOC100288798 MAPK6
BDKRB1 NOD2 AMBRA1 SLC19A2 FRA10AC1 TFB2M SPEF2 TMEM237 ARRDC3 DHRS4L2 C6orf141 POLR2H RPL36A ALKBH1 ZC3H6 SENP6 ZNF616 LINC00312 SUPT7L TVP23C TMEM109 MPV17L SRSF2 HSD17B11 DPY19L2
PLPP5 CSGALNACT2 TMEM253 SPTBN5 MNS1 ANP32AP1 ZBED8L NMD3 CFAP298 MYCBP MARCO SMAD4 THAP2 PPA2 ABCA10 PAIP2 MOGAT2 SHPRH DDX50 COLQ SNAPC1 TMEM177 FGL1 PARK7 DCAF10
PEX13 RALGAPA1 BAGE4 LINC00334 PGM1 LSM5 CARD17P ZNF253 ZNF678 ZNF492 ATG3 RPAP2 ZNF79 MAGOH AP1S3 IRAK1BP1 RRH TMLHE BCLAF3 METTL25 SNRPF PIP5K1P1 WTAP ERN2 AGAP9
H4C8 OPRM1 IQUB COQ10A THAP12 LOC100288788 CALB1 U2AF1 KRTAP12-2 FGL2 GKAP1 TTC16 AFDN-DT SMIM8 TMEM14EP ZNF200 HOMER3 GPN3 DPY19L1P1 LOC650157 SCGN NBEA ALDH1A1 TPT1P8 CLP1
ZNF429 RWDD4 SFTPA1 HIF1A SELENOK MRPS31 LOC440461 ZNF547 OIP5-AS1 AS3MT ILKAP IMMP1L ORC5 H4C13 PTPN12 CREBL2 CYB5R4 CDKN2AIP OR1D2 MRGPRF ZNF107 ANKRD20A7P TRMT5 PLN ZNF92
VWA8 MSX2P1 DDIT3 TSPAN9 KRTAP5-AS1 CEP44 HNRNPH3 INIP NUBP1 STPG4 LINC02249 H4C4 ZNF799 ASPH SLC1A3 ZNF562 GUCA2B ATP5F1A KIAA0825 ZNF875 TBC1D9 OSTCP1 LOC401242 EIF3IP1 MRPL46
ZNF788P ZDHHC13 LOC393078 TTF1 ASH1L-AS1 PTPN20 IRS1 UQCRHP2 LINC01205 DAZAP1 H4C1 ZNF257 LIPI SLC10A5 EFR3A MADCAM1 ZNF417 MBL1P CELA3A FBXL5 KATNBL1 MSANTD4 DSCC1 LINC00174 NARS2
CHD2 LHFPL6 COX11 IL9R ZNF780A ARF6 TASOR2 SIPA1L3 NIN RBBP4P1 SLC35G2 LOC390282 UBAC1 MOB4 SNIP1 MIER1 TCP1P3 SLC6A7 PPP1R17 OR51G2 PLPP6 LOC339059 OIP5 TRIM62 HEXIM2
ECHDC2 DEK CEP112 ZDHHC2 RINT1 COQ4 IGBP1 TMEM62 PTCD3 TPT1P13 RNF222 DIABLO CREB1 RRM2 GPX7 RETN ZFX TRMT61B NUDCD1 LOC729222 IDI2 SYNCRIP PIP4P2 ZNF770 CNEP1R1
XBP1 ZCCHC4 MYMK MTERF1 YME1L1 KRTAP26-1 NRF1 USP16 UTP14C NANOGP1 SBSN LINGO3 ATP4A CEP126 ZMYM1 NDRG3 TPTE ZNF208 VAMP4 VHLL SINHCAF ZNF844 TARS1 TDP2 STYX
ZNF578 SLC35G4 ARSK RYK UBE2J2 TRDMT1 TTC33 ARL5A FBXW2 PHF5A CAPRIN1 ASF1A DNAJC25 HACD1 LOC392352 PPM1H FAM218A OR4A47 CCSER1 RIOK3 PA2G4 CLK3 PDZK1 EVA1C NDRG4
MINDY2 TMEM9B CD1B LRRC47 HNRNPK ZNF227 PRO2012 LRIT2 GNPDA2 NPBWR1 KCNJ13 ZNF222 MDK POM121L12 RPF1 TTR ZNF700 LTV1 CXCL5 ZNF528 FAM220A ITGB5 CIAO2A FZD10-AS1 SLC13A4
TEDAR PCMTD2 SPAM1 CCT2 TRMT9B ST3GAL6 GTF2A2 TRIP4 PRSS33 KRTAP10-11 ALPL AMY2A CARD16 SLC14A2 FAM135A BMS1 HNRNPCL1 PWARSN LOC100131943 ABCA11P DNAJC4 GLYAT USP1 NGFR CRYZL1
EPB41L4A-AS2 CEP89 TRAPPC2B DNAAF2 ZSCAN10 KDM6A LRRN4CL TUBE1 PHTF1 LOC643438 GSTA4 MTRF1 THBS1 LOC730268 FGF20 RAB27A RGCC RGPD1 AMMECR1L TSEN2 TIGD7 PLCH1 H2AC16 MRS2 CALHM1
MGA COA1 AOC3 BFAR MFSD2B RFC3 TM9SF2 BMI1 H3C1 SLC2A12 PMS1 IGF2BP2 MON2 CCT8 ZNF354C ATP5F1B USP6 BLMH FCHO2 KHK SPPL2A ZNF816 LINC00619 IGFBP5 RAD21
OR6T1 BAZ1B UQCRH TPM1 ECM2 ZKSCAN4 TRPC3 TMSB15A CHCHD1 ITM2B SNAI2 TCP10L3 COMMD6 H2AC8 H4C3 HTR5A HAT1 GLIDR POLR3C THUMPD1 SMIM3 ZNF468 PHC3 KRCC1 LOC644135
PCDHGB3 PDCD6IPP2 ASB8 MRPL33 CDKL3 TMEM138 ZNF674 PRH1 LAMTOR5 DEFB121 OR2T1 LOC256374 RPL15 C17orf100 FIMP1 SLC4A5 BHLHE22 DIPK2A ZDHHC21 SEC23B WFDC21P NAE1 TRIM66 ARFIP1 GCK
LOC124685 RPL17 ANKRD36B MRPL27 PPIG PTEN UNC50 LRRC38 PAPOLB FAF2 NAAA HNRNPA1L2 CRK COQ9 ULBP2 PIGU METTL3 DRG1 KBTBD4 TFAP2A LOC439933 NFS1 ANO1 GGH SEPHS1P1
PCF11 LOC644563 ERRFI1 LSM8 RRN3P1 SNRPEP4 SNRPA1 FEM1C SLC71A2 DEFB123 NPW LPL RPL22 ARAP3 CASP5 RPL3P2 MARS2 UBAC2 TMEM74 AKR1B10P1 SCNM1 CEP85L LINC00526 ZNF670 PABIR1
ZNF829 RPS24 MSR1 IGFL3 RPL21 CCDC18 ZNF143 TNFRSF11B TXNDC15 CYP1A2 CASP2 HNRNPA0 DRC4 SUMO2 SFT2D3 ZNF302 ZNF280D NREP WDR89 ZNF473 RWDD3 TGIF2LY CYP20A1 PARGP1 LAMA2
PLCXD3 KIN GPR142 C18orf15 LOC387820 NUP37 ACO1 FAM216A RPA1 ATRX NUDT9 YAE1 KIF2C LOC90834 RAB4A SHCBP1 IGIP LDHC OR7G2 TRAPPC2 RPS12 BCKDHB DPY19L2P2 CISD1 POLR1B
H3P6 ABCA17P LOC643441 H2AC1 INTS6L CHTOP ZNF28 ZNF219 ATP1B3 VDAC2 FAM76B LYPLA1 MAGEF1 CNOT7 CA3 MAP3K21 PUS7L LOC100130357 KRTAP4-3 CRHR2 SREK1IP1 FLJ21408 HLTF NDUFS2 PDK1
CIP2A LRCH4 PROCR PTPN2 ZNF791 DTYMK SRSF10 ZNF527 ELMOD2 LOXL2 TNFSF4 FLJ37201 KRT24 NOP56P2 NEK4 ACADM SPPL2C DANCR SPESP1 CNIH1 ARIH2 NUDT8 ST20 MRPL32 ABHD10
PRKAB1 SUFU AHI1 TDG POU2F1 POLR2D NEK1 MRPL22 TARDBP KLHDC1 TRA2B IBSP NACA SYT14 CYP39A1 SFPQ CELF5 PSMB11 GMPS ZW10 ZNF614 CBR3 SCX TAGLN OSBPL2
SRSF6 ABCD2 CCT6A2P EZHIP NDUFA9 FPR2 RBAK ALDOC CTR9 PRRC2C COPB1 SLC1A6 CCNG2 EIF1AX H3Y1 WHAMMP3 TBC1D23 RBM27 UBN2 LRRC40 ITGAV RAD23B INTS4P2 NOL10 MRPS35
TADA2A ZDHHC7 ZNF552 TRAPPC11 DUOXA2 OR2C1 PDE7A TNS3 SLC4A7 ZDHHC17 MCMBP NAA20 PMS2P2 TRAPPC8 ZNF699 MORC3 SUGT1P3 CAPN5 ZNF607 PLEKHA3 MNAT1 TRMT1L CTSF EFCAB7 ITGAE
MED30 PPIL3 STRADB NDUFA12 RABGGTB TGDS HEATR3 GGNBP2 ETAA1 MRPL9 LOC729409 SMPX SPART LOC643630 FMR1 ZCCHC9 C3orf62 TAS2R45 PDCD2L LOC728485 CDKN2C H3C8 GNB5 ZNF441 FBXO4
ZSCAN23 SLN ELP1 NCAPG2 HMCN1 PRSS55 LINC01011 TFCP2 MAP3K1 LOC389705 ITIH3 TCEAL6 CDADC1 PRDX3 PUS3 UBXN2B ZNF793 SLC25A27 C18orf32 SLC33A1 NDUFV2 NCR3 RNF113B H2BC8 ARVCF
DGKH ZBTB41 ZNF440 ARMCX4 P4HB NRIP1 KDM4D AMY1B SMG1P1 MRPL58 METTL1 LYSMD3 C2orf76 TBC1D3F PIBF1 LOC100131360 HMGB3P30 DSCR10 LSM2 LOC344382 SYCP2 PATJ SENP7 ZFP91 EEF1AKMT2
PRR11 FUBP1 CBLL1 PPBP UPF3B LOC732272 ZNF669 RNF168 FNDC5 ZNF155 RPL23AP7 MALSU1 GANAB PLCL2 POLK GPBP1 TXN2 EPB41 API5 EFHC1 MACF1 LOC728739 RELA HNRNPD RPS25
EIF2S3 EEF1A1P32 RWDD1 GFPT2 VCAN UQCRHL FCN3 FAM219B TENT4B TBL1XR1 RBM23 PPM1B SMIM19 RBM41 XPNPEP3 FRMD6 SKA2 LOC253842 ACSF2 CWC27 PFAS NEK9 IL20RA SAP30 MTFMT
TRIM23 TGFB3 NUP42 NAA15 ZNF248 PCDHGB6 CHSY1 NAB1 OSGIN2 CRKL ANP32E CREBZF CARNMT1 FAM76A VCPKMT ZRANB2 PRPF18 LXN RPUSD4 DLK1 AP4S1 BCS1L EPM2AIP1 GATD3 LOC100289230
ERMARD ZNF600 FBXO5 H4C5 LOC442517 LINC00029 DDX46 MORF4L1 ECRG4 NOAZFP METTL24 NOL7 LIPG ZNF684 RBM12B LOC284926 S100A7 SEPTIN14 C15orf61 SKIC8 LRRC37A17P HMGN2P46 KRTAP4-11 GOLGA2P3Y PXDNL
CCNT2 KRTAP10-3 NHEJ1 LOC729141 TRIM55 MTMR7 CXCR5 SPMIP3 POLR3F CCT7 KNG1 CEACAM7 OSER1 LOC100133091 ELP4 SNRK MMP9 MRPL34 MAB21L4 GPR22 SEBOX TSPAN1 EIF2S2 SLC35A3 EPHA1
BBS10 DSTNP3 LUC7L2 ADAT2 VSIG8 LOC389834 PCDHAC1 MTMR8 MED23 ZNF250 SDHA OR8J1 PDS5A MCM8 SP5 RPL13AP3 BDKRB2 CAPZA2 ELOF1 BEND3 SF3B6 APRG1 B3GNT8 PGCKA1 CEP192
GPR19 GJD2 SCAND3 CCZ1B HMGN2P15 ANKRD20A12P SDHD HFM1 TSPAN11 WDR41 ATF1 MARVELD3 ORAI2 HELB TAS2R20 LOC100130100 FASTKD2 RPIA KCND2 MIR4453HG EPPK1 CFAP96 ZNF114 GARNL3 ZNF416
RP2 CMC1 USP27X-DT NPAT SERBP1 YWHAQ SIRT4 G2E3 ZNF292 LOC643085 HNRNPLL TCTN3 NEU1 SRD5A2 ZSWIM5 CHIC2 DGKE LOC646670 LTBP3 SPOP CCDC82 PCDHA8 SSU72P1 KRT31 DNA2
TM2D1 XKR8 ST7-AS1 CCDC85C RPS27A IST1 KLK3 PIWIL2 BCL2L15 PCGF6 ARID4B SLAIN2 CLK4 IFT38 ING3 LOC100132644 SRSF8 TIFA DPEP1 SMC5 REV1 PRUNE1 TRAPPC3 PIGY STMND1
ZNF251 H4C9 PCDHGB1 ZNF329 EOMES RBKS HP1BP3 PRSS56 SUMO1 KHDRBS1 MTPAP LOC731157 SLC52A1 KBTBD3 MMADHC RALGPS1 ALKBH3 SDF2 UNC79 CYCS NR1D2 CEP76 RPL14 ZNF555 LYST
CD70 AQR TRAK2 BMS1P1 ZNF326 L2HGDH ERVW-1 DLST KANSL1-AS1 PRRC1 BAZ2B STOML2 PHF21A TP53TG3 DESI2 CHRNA6 SDHC ACYP1 TUBD1 UST GLCCI1 ZNF12 TMEM105 NTRK3 TMEM51
DOP1B SULT1A2 TMSB15B SGCE EFCC1 FAM50B ZNF225 TMEM35B MED17 PPA1 RMND1 CAMTA1 ITGB3BP CHCHD7 MAPK9 INPP5A FLJ43681 LOC441728 WTIP CASQ2 PPP4R1 RFC4 CRTAM QSER1 SPAG7
ZNF180 CYC1 HNRNPA3P1 H3C7 MIR31HG ZNF766 IPO5P1 AARS2 CPEB4 PUS10 DNAH2 PBRM1 DONSON PIK3R3 RGN POMT1 DYNAP PLCB4 PCDHA11 TFDP1 SMCP KRT10-AS1 FAM182A THRAP3 NT5C3A
PHF20L1 NAA16 TSLIG1 MSRA PCDHGB7 LOC100128239 RIOK1 MPP4 LOC100287430 ZNF433 HSPB2 PGAM4 ZNF761 ZXDB SRSF1 ESCO1 PIGL TPT1P4 DPY19L2P4 ARPC3P3 HDX SMIM15 POLN HNRNPH1 LOC100287049
ATP6AP1L ZFAND1 MRPS18B UTP3 PMS2P1 ESRRA BTN3A3 NDUFC1 RPLP1 SPAG4 NEU2 LOC100128398 RIF1 ITGA8 ERCC8 RPS4X PIGS FLJ11292 RPS8 ZNF254 MIS18A ZNF224 ARIH1 POLR2B SLC25A5P1
BLZF1 MLXIPL PPARGC1A QRSL1 USP15 TFDP3 ZNF566 TIMM23 SEC22A POLQ METTL13 PIGF PCID2 RORA HNRNPDL CDPF1 GNE LOC441666 SNRPCP2 KCNRG RPS10 ZNF33A GHSR SLC35B3 ACTA2
STARD9 RNF180 ZNF100 SHROOM3 PRMT1 ANKRA2 ZNF639 POLR1E ALDH1A3 GABRA6 KAT8 TUT4 RBM26 ARL14EP FLYWCH2 GEMIN4 BMP4 LOC100133131 SNAP29 CARMIL1 ZC3H12A DCUN1D2 TMCO6 HAUS3 CACNB4
MRPL16 BBS1 MEI1 C15orf40 APPL1 POLR2K MARCHF7 LARP1B PTPN18 ELP6 CLEC16A RPL26L1 ATRAID ZNF641 EIF4A3 CTSE PTPRB WFDC5 SLC2A3 ELF2 RPUSD2 GDF10 ANKRD49 KLHL20 MKRN2
ABHD2 TIAL1 TLCD4 AGO4 CHCHD3 MBTPS2 RPP14 FZD7 ZBTB14 C2CD5 SMG1 TNRC6B DENND4A GOLGA4 LYSMD2 COX18 YIPF7 SYNDIG1 ZCCHC7 NUDT12 ZFP14 ZBTB9 GABPB1 PSMC1P4 NKAPD1
PEX39 PARD6B MEPCE LINC00515 ITPR1 RBBP6 HLA-H FAM13A TCF4 KCNK1 NIBAN3 ZBTB8OSP1 RPS3A CNOT6 SLC12A4 ANP32D SUPV3L1 BET1 SRGAP2C TIA1 H3C10 USP47 ATP11B H2BW2 OSTM1
LY6G6C TMEM106C EDRF1 ARHGAP31 INO80C RB1 ODF2L HGC6.3 CPSF6 PDXDC1 XAGE3 OTULIN CSRP2 LOC389831 MCTP1 GEMIN2 COX10 TDRD6 PPWD1 NR2C1 KLHDC2 PRIM2 DDX31 DOP1A NBEAL1
TMCC1 TBL2 CNTN6 ZNF732 VPS13C LOC441124 PWAR5 LONP2 SLC25A24 ZNF830 COG6 ZSWIM1 KRTAP4-5 NEURL2 C8orf76 PRDX5 CNOT9 TRMT11 NFYC-AS1 ABT1 ODR4 JADE2 PHOSPHO2 CADPS2 CKS1BP6
AKAP9 WDFY3-AS2 SRSF3 IFNAR2 OR51S1 SF3B3 SUPT16H ZNF501 ZFP30 KRT32 ZNF382 XRN1 ZNF383 TRIO RIOK2 PDE12 SNHG8 KCNH2 SNRPN CHRNB3 MGARP PAK5 GPR137C MREG PCGF2
NSRP1 BARHL1 RNF111 SLC25A53 ZNF44 AIMP1 TPTE2P1 B3GALNT2 CEP135 SFXN4 H1-3 LOC643997 OXA1L SCAF11 HORMAD2 DNMBP NDUFA10 SCP2 C5orf46 RICTOR WFDC12 RIC8B SPHAR SNX5 TUBA8
HNRNPR RPL29P2 CAPN8 SEC14L1 EMC4 POLE3 PCBP3 RAB5IF AGPS KRTAP5-11 TMED3 CLDN22 SPEN-AS1 AFG2A FLJ44635 SCFD1 DERL1 C10orf62 AGFG2 MSI2 SND1 CMSS1 NR3C1 PNISR IFT56
SNHG17 ZNF284 SNRPE TBC1D31 SLC1A7 SON RIPPLY2 QRICH1 ATAD2B DHX32 SLC16A7 LGALSL TCEANC RLF PCP2 LCAT CASP3 ATP23 CKAP2 EIF3LP3 EIF4EBP2 CCDC138 ZNF57 KLHL28 KRTAP4-4
RBM17 USP51 IL7 ZSWIM9 H3C13 ADAM22 ILF3-DT HPS1 SLC35A1 MATCAP2 RNF182 ZNF91 LSM1 CDKN1B PLEKHA8 NUP133 IFNE CNTLN TTC17 SPATA7 H2AZ1 ZNF345 ZNF263 INPP4B NUP43
TBP LOC442293 ZFYVE28 PKLR USP32P2 EML5 IGSF9B TAS2R19 LOC401777 CAPS2 NDUFB2 ERC1 PARPBP DMXL1 SMARCAD1 SLTM LOC114224 ERI1 EIF2S1 H1-4 TET1 COMMD3 LINC00473 JMJD1C H2AC21
OSBPL11 LOC100133315 CDK12 KIF1B RAB13 FAM8A1 MED6 SLC38A1 H3-3A GOSR1 IL17RB GBA2 RSL1D1 VPS13B INTS2 OR7C2 COX17 BTBD3 ZNF507 OR13J1 ZNF644 RAB1A DHX29 VHL CFAP299
NEMP1 ZNF234 SOCS5 PFKM ZIC1 CCDC7 USP33 POLH RMDN2 POLB SLC25A21-AS1 ZHX1 SETD7 CCDC93 AKAIN1 UCK2 EPB41L5 LINC00615 SPTY2D1 XPA ZNF564 MB21D2 HERC2P4 DIS3 LRRC3B
THPO AP5M1 ZNRF2P1 ARID2 ICA1L PURG ZFAND4 YTHDC2 ZNF789 CAMK4 SUMO4 SMG1P5 OTUD4 PMS2P10 CCNI PHB1 LONRF1 GOLGA8CP PTAR1 FBXL22 RPL37A ZNF608 TFAM SLC29A2 MIS12
CTSK LMBRD1 SLC25A32 LYG1 CBY1 ZMYM6 FKBP7 CD28 PRAC1 ZNF304 KRT33B UBXN2A POGLUT2 PANK1 TRIM47 MRPL45 IMMP2L MED7 CCAR1 MTHFS NMUR1 RBM39 CHN2 MCUR1 WDR45B
IQCC USP3 CFAP97 FIGNL1 ST13P4 SULT2B1 RBM8A ZNF585A DDX56 CYTH1 MZT1 LSM3 MLH3 PPP1R14B ATOSA PPP4R3B SLF1 LOC100128164 NTM ADAMTSL2 MRGPRG-AS1 TTI2 SMYD3 L3HYPDH LOC728100
GLCE PRPF38A RPL35A TCAM1P CA4 RUMY4 GIPC3 H3-5 FCRL5 CLCN1 VPS26A EIF4B CD19 SPRR1A ACTR6 HSPB7 VPS37A ENPP3 ICE2 AIDA PDSS2 COG3 PPP1R15B CRHR1 OGFOD3
MIR124-1HG SLC41A3 PALB2 FUT4 MTERF4 LOC100128416 SUGT1P1 CCDC59 POLR2I NUP35 SLC10A3 PCSK9 TMEM11 NUPR2 GNRH1 COG2 KIT S100A3 SETD5 SNX14 SMC3 HPX-2 IFFO2 H1-2 CFC1
MYC MSRB3 MICU3 CEP83-DT MAPT-AS1 PUDP MCF2L-AS1 ADARB1 BMS1P4 ZNF22 EEFSEC NUP210 LOC100131289 ALG6 ZNF322P1 MRPS11 HERPUD2 PARD6A AFMID YEATS2 DEPDC1 ZNF343 SUV39H2 PTN DDX21
PCDHB3 ZNF175 ZNF8 CSPP1 ZFP82 KLRA1P AMDHD1 RPL23 FSTL5 ZNF826P SCAF8 NXPH4 TRMT2A FABP7 OGT ZNF75D PPP6R3 AOX1 FAM117A SELENOI ECI1 SYF2 MBD4 NUP107 SCYL3
ZFP1 DNM3 RIT2 NUP54 SMN2 H2BC14 LGR6 PHKG1 CDR2 SPOCK1 C5orf24 VLDLR-AS1 STK31 SENP1 ZNF563 HSD17B13 RPS3 ZRANB1 PRDM10 ZNF521 SPRR3 PCDHGA5 CLHC1 C2CD3 HMGN2
GARIN5A LINC00900 CTRB1 REL PCGF3 CD209 CP ARL4C CIBAR1P2 MCM6 GPR15LG ISCA2 DUT MYCBPAP LOC283683 TIGD6 POLD3 PPP2R2D H2AZ2 ZAN ADAM9 LINS1 MRPS28 KLHL34 IFT81
ZNF491 UTP15 CLDN12 KRT3 LDLRAP1 RFC2 SNRPB LOC285074 ZNF14 DCK ZNF354B WDR11 GPR171 LGALS3 PLA2R1 PRPSAP2 PPT2 DDIT4 PTGES2 DIS3L2 SLC66A1 TMEM116 ZNF140 SRA1 ARMH4
TXNL4B GTF2H2B GABPB1-IT1 TIMELESS NXF1 DHRS13 SLC71A3P UMPS CZIB ZBTB11-AS1 LMNB2 BTF3P11 CLEC4G PRPS1L1 NRG4 TRABD2B JAK2 IGLL3P ARHGEF15 COL13A1 MRPL43 SLC2A11 ARMC8 FZD6 SLC9A8
LOC100129492 ZSCAN26 ZC3HC1 MACROH2A2 ATP2A3 C6orf15 ATG2B DCAF13P3 RBM4B TOP1P2 IDNK CENPH MAP3K9 STAG1 TPMT PIP5K1B SAXO2 BTD EFNA5 SF3A1 ATN1 LOC729317 ZNF543 TMEM50B TEFM
NUP58 NUP160 CCDC144A LOC284837 CT45A3 IP6K2 RRS1 FAM156A ZNF282 ZNF451 TBCCD1 GRM1 FLRT3 COX7A2 RHOXF1 CASP1 KIAA0087 SPATA20 VPS72 CLK2 SNRPB2 ZC3H8 FGFBP3 PANK3 FRAT1

Gene set: I-II
